# RAF activation

Organism: Homo sapiens
Source: Harmonizome dataset Reactome Pathways 2024
Set type: pathway
Association: protein-pathway associations from curated pathways
Measurement: association by literature curation

Genes (34):
SHOC2, CAMK2G, PHB1, PPP2R1A, PPP2R5A, NRAS, PPP2CA, CAMK2A, CALM1, CAMK2D, RAF1, MAP2K1, PPP2CB, KRAS, JAK2, PPP2R1B, PPP2R5D, YWHAB, BRAF, MRAS, KSR1, PPP1CC, PPP2R5E, BRAP, PPP1CB,
PPP2R5B, MAP2K2, HRAS, MARK3, SRC, PPP2R5C, MAP3K11, CAMK2B, ARAF

Link: https://reactome.org/PathwayBrowser/#/R-HSA-5673000
